ZNF2 (zinc finger protein 2)
Homo sapiens, ChEA3 tissue library, skin

Content: genes co-expressed with the factor in samples of this tissue

Co-expressed genes (300):
TTC9C, LILRA2, CSNK1A1, TMEM169, SPCS1, PRICKLE4, MPIG6B, PPP1CB, SEC22B, NBDY, CIROZ, TMEM14A, CYP3A43, PIGP, EXOC3L2, PSPN, IAH1, DPYSL2, MARCKS, RP11-362F19.2, FNIP1, FTLP3, STRC, CFAP68, SKP1,
TBL1XR1, MYT1L, ACTG1P11, ACTG1P2, BCL2L15, RAP2B, SRP14, PMCHL1, TRAPPC2, RP11-229P13.2, ACOXL, AC006386.1, AC012005.1, RP11-234B24.6, NLRP12, TMSB4XP4, EEF1GP1, PTCHD1, EEF1A1P8, SVOP, ARID5B, SAR1A, SMIM11B, MISO1, ZDHHC8BP,
FFAR4, TTC39C, SLC35B3, MRPS36P1, GLRA3, EEF1A1P33, CCDC198, AC110926.4, CCDC62, RP11-566K19.12, SENP8, OTUD6A, NDUFC2-KCTD14, FAM74A4, RPS16P9, RP11-553P9.1, SEC22A, CTD-2063L20.1, TMEM35B, MED31, DEDD, LAMTOR5, KCNK3, SPACA9, DGKB,
SLC36A2, SPCS2P4, WASHC3, EIF2S3, CNBD2, TSPAN31, IFITM2, TRPV1, CRYZL1, RP11-804M7.1, KBTBD12, SRP19, RP11-288E14.2, MORF4L1, CHP1, FKBP1C, PDCD6IPP2, RPP21, CAMK2D, MTPAP, TCF23, UBE2B, TLR10, IFT22, C1orf56,
MRPL22, Z97634.3, ZNG1B, TMEM128, RUNX1T1, PTEN, AC063976.7, USE1, RPS6P20, RP11-208P4.1, MSANTD1, HIKESHI, MRPS17, TTC16, FRRS1L, IAPP, BET1, G6PC1, WBP2NL, SCN3B, RPL3P5, TSPYL1, LYL1, CFAP97D1, PHKG1,
LRRD1, AC016712.1, ANXA2P3, LINC03042, MKRN9P, ADRA1A, CRTAM, NDUFV2P1, TLL2, ZNF385C, AL354828.1, CEACAM22P, BEND2, KLHL26, TERF2, NACA3P, CSTL1, RP11-64K7.1, AC018738.2, VWC2, SIGLEC11, SUMO1, PLEKHD1, CTC-543D15.1, DZANK1,
AQP6, PABPC1P11, IFITM3, RP11-9D8.1, EEF1A1P34, C6orf62, ALDH6A1, BICC1, MTND4P30, CYP20A1, SMIM26, ZKSCAN3, POU5F1B, EEF1A1P29, CRX, CD300LG, PCDHGA8, EEF1A1P2, MRPL32, RP11-111F16.2, SCNM1, TMBIM4, STAT2, RP5-1000K24.2, GAPDHP69,
ARF6, PSTK, NUDT19, PCNP, NPM1P33, FAM204A, RP11-58E21.1, ONECUT3, COX7A2L, NACA4P, SNTG1, LASP1NB, CDC20B, TATDN3, MTFMT, RP11-468E2.4, AGXT, SLC25A51, ARL6IP5, PAAF1, AGBL4, PCDH11Y, HAMP, KCNA7, RWDD2B,
PSMG4, TXNL1, GEMIN6, NCMAP, ANXA2P2, RPP30, RP11-77H9.1, RP11-849H4.2, RP11-809N15.3, KGD4, DRC8, WHAMM, CAPZA1, TMEM78, TM2D1, DFFB, TMEM126B, RAB33B, ATP1B4, TBCCD1, PSMA2, SLC26A8, TAS2R4, RBM7, FAM153CP,
IMMP1L, PRR27, NR1I3, RP11-722G7.1, EEF1A1P28, ABHD1, CYP17A1, FHIT, KLRK1, CYP1A2, FCRL2, VSIG1, IER3IP1, SYNJ2BP, HSP90AA6P, ATP6V0D2, STMP1, ZNF583, DEPDC4, PINLYP, CDC26, POLN, NBR2, MOBP, ATP1A4,
LRRC37A5P, RP11-778D9.4, PBOV1, CACUL1, SLC28A2, KCTD19, GP2, RP11-153I24.5, NLRP8, CATSPERG, KLHL35, FMC1, RP11-49K24.6, PPP5D1P, CAGE1, CCDC158, NPFFR1, CTRC, DCTN6, TPTE2P2, OR51E2, PDS5B, FUT1, DHODH, BRK1,
NANOGP1, MEIS1, SMU1, PPP3CA, ODAD4, NOS2P3, ETFBKMT, ZNF382, RNASE4, DUSP19, CTD-2542C24.2, RPSAP53, RP11-44F14.1, RPL23AP87, ZNF599, ZNF665, RPL21P129, ZNF345, AK9, SPIB, WDR31, RP11-586D19.1, EEF1A1P22, CAPZA2, SMPD4P1
